GO term: inner mitochondrial membrane protein complex
Species: Caenorhabditis elegans
Database: Gene Ontology annotations
Description: Any protein complex that is part of the inner mitochondrial membrane.
Identifier: GO:0098800
Parent terms: is a membrane protein complex; is a mitochondrial protein-containing complex; part of mitochondrial inner membrane
Child terms with annotated genes: PAM complex, Tim23 associated import motor (4); TIM23 mitochondrial import inner membrane translocase complex (11); m-AAA complex (3); heterotetrameric polyprenyl diphosphate synthase complex (1); mitochondrial prohibitin complex (2); mitochondrial inner membrane peptidase complex (2); TIM22 mitochondrial import inner membrane insertion complex (4); MICOS complex (6); uniplex complex (4)
Aspect: cellular component
Evidence codes: IBA biological aspect of ancestor

Genes annotated directly (1):
- mpc-2 (putative mitochondrial pyruvate carrier 2): part of, IBA

Further genes annotated to more specific terms (33):
- micu-1 (Calcium uptake protein 1 homolog, mitochondrial)
- romo-1 (Reactive oxygen species modulator 1)
- timm-23 (Mitochondrial import inner membrane translocase subunit TIM23)
- immt-1 (MICOS complex subunit MIC60-1)
- C34C12.8 (GrpE protein homolog, mitochondrial)
- R04F11.5 (Mitochondrial import inner membrane translocase subunit Tim29)
- immp-1 (Peptidase S26 domain-containing protein)
- timm-17B.1 (putative mitochondrial import inner membrane translocase subunit tim-17B.1)
- Y47C4A.1 (AAA_lid_3 domain-containing protein)
- timm-17B.2 (Translocase, Inner Mitochondrial Membrane)
- coq-1 (All trans-polyprenyl-diphosphate synthase PDSS1)
- immp-2 (Mitochondrial inner membrane protease subunit 2;Peptidase S26 domain-containing protein)
- F45G2.8 (Mitochondrial import inner membrane translocase subunit tim-16)
- dnj-21 (Mitochondrial import inner membrane translocase subunit TIM14)
- chch-3 (MICOS complex subunit MIC19)
- Y94A7B.11 (Reactive oxygen species modulator 1)
- tin-44 (putative mitochondrial import inner membrane translocase subunit tin-44)
- spg-7 (AFG3-like protein spg-7)
- immt-2 (MICOS complex subunit MIC60-2)
- ymel-1 (ATP-dependent zinc metalloprotease YME1 homolog)
- scpl-4 (Mitochondrial import inner membrane translocase subunit TIM50)
- mcu-1 (Calcium uniporter protein, mitochondrial)
- phb-2 (Mitochondrial prohibitin complex protein 2)
- F52C9.3 (uncharacterized protein)
- emre-1 (Essential MCU regulator, mitochondrial)
- micu-3 (EF-hand domain-containing protein)
- F56B3.11 (Mitochondrial import inner membrane translocase subunit Tim21;TIM21-like protein, mitochondrial)
- tin-10 (Mitochondrial import inner membrane translocase subunit Tim10)
- F54A3.5 (MICOS complex subunit Mic10)
- W04C9.2 (MICOS complex subunit MIC13)
- moma-1 (MICOS complex subunit MIC27)
- phb-1 (Mitochondrial prohibitin complex protein 1)
- C47G2.3 (Mitochondrial import inner membrane translocase subunit tim-22)
